4-alpha-glucanotransferase activity
Macaca mulatta, Gene Ontology annotations

Catalysis of the transfer of a segment of a (1->4)-alpha-D-glucan to a new 4-position in an acceptor, which may be glucose or (1->4)-alpha-D-glucan.

Identifier: GO:0004134
Parent terms: is a hexosyltransferase activity
Aspect: molecular function
Evidence codes: IBA biological aspect of ancestor; IEA electronic annotation

Genes annotated directly (1):
- AGL (amylo-alpha-1, 6-glucosidase, 4-alpha-glucanotransferase): enables, IEA; IBA
